8-hydroxy-dADP phosphatase activity
Canis lupus familiaris, Gene Ontology annotations

Catalysis of the reaction: 8-hydroxy-dADP + H2O = 8-hydroxy-dAMP + phosphate.

Identifier: GO:0044717
Parent terms: is a nucleoside diphosphate phosphatase activity
Aspect: molecular function
Evidence codes: IEA electronic annotation

Genes annotated directly (1):
- NUDT18 (nudix hydrolase 18): enables, IEA
